# HSNR

Organism: Caenorhabditis elegans
Source: Alliance of Genome Resources curated wild-type expression

Herm. specific motor neurons (die in male embryo), innervate vulval muscles, serotonergic

Genes expressed here (153):
- kin-20: (Nematoda Life Stage, in situ reporter) PMID:15691769
- egl-5: (Nematoda Life Stage, in situ reporter) PMID:35226663; (Nematoda Life Stage, in situ reporter) PMID:8101474; 3 more
- gab-1: (Nematoda Life Stage, in situ reporter) PMID:27740909
- sel-10: (Nematoda Life Stage, in situ reporter) PMID:17626846
- ast-1: (L4 larva Ce, expression assay) PMID:29553368; (adult Ce, expression assay) PMID:29553368
- ceh-44: (L4 larva Ce, expression assay) PMID:32814896
- tmc-1: (Nematoda Life Stage, in situ reporter) PMID:29395910
- bas-1: (Nematoda Life Stage, in situ reporter) PMID:15287963
- eor-2: (Nematoda Life Stage, in situ reporter) PMID:15355793
- sdn-1: (Nematoda Life Stage, in situ reporter) PMID:28576860
- unc-2: (Nematoda Life Stage, in situ reporter) PMID:12878695
- inx-7: (Nematoda Life Stage, in situ reporter) PMID:19621339
- ttr-11: (L1 larva Ce, in situ reporter) PMID:30082731
- ceh-38: (L4 larva Ce, in situ reporter) PMID:32814896
- nhx-5: (Nematoda Life Stage, in situ reporter) PMID:12021279
- ceh-82: (L4 larva Ce, in situ reporter) PMID:32814896
- gsa-1: (Nematoda Life Stage, in situ reporter) PMID:9203577
- sax-3: (Nematoda Life Stage, in situ reporter) PMID:33378642; (Nematoda Life Stage, in situ reporter) PMID:9458046
- ceh-30 (Homeobox protein ceh-30): (L4 larva Ce, in situ reporter) PMID:32814896
- ptps-1: (Nematoda Life Stage, in situ reporter) PMID:25808955; (Nematoda Life Stage, in situ reporter) PMID:24353061
- unc-17: (Nematoda Life Stage, in situ reporter) PMID:26705699
- mec-6: (Nematoda Life Stage, in situ reporter) PMID:12478294
- grd-6: (Nematoda Life Stage, in situ reporter) PMID:10523520
- unc-9: (Nematoda Life Stage, in situ reporter) PMID:19621339
- glr-5: (Nematoda Life Stage, in situ reporter) PMID:11222641
- nck-1: (Nematoda Life Stage, in situ reporter) PMID:21443870
- mab-23: (Nematoda Life Stage, in situ reporter) PMID:12231628
- tph-1: (Nematoda Life Stage, in situ reporter) PMID:33378642; (Nematoda Life Stage, in situ reporter) PMID:18400083; 2 more
- ceh-48 (One cut domain family member): (L4 larva Ce, in situ reporter) PMID:32814896
- gei-8 (Nuclear receptor corepressor 1): (Nematoda Life Stage, in situ reporter) PMID:23484030
- ceh-89: (L4 larva Ce, expression assay) PMID:32814896
- nid-1: (Nematoda Life Stage, RNA in situ) PMID:10753123
- dip-2: (adult Ce, in situ reporter) PMID:30396999; (larva Ce, in situ reporter) PMID:30396999; 2 more
- unc-76: (Nematoda Life Stage, immunohistochemistry) PMID:9096408
- nhr-62: (Nematoda Life Stage, in situ reporter) PMID:23935515
- egl-44: (embryo Ce, in situ reporter) PMID:30291162; (Nematoda Life Stage, in situ reporter) PMID:11274062
- nlg-1: (Nematoda Life Stage, in situ reporter) PMID:30559302; (Nematoda Life Stage, in situ reporter) PMID:21611156; 1 more
- unc-14 (RUN domain-containing protein): (Nematoda Life Stage, in situ reporter) PMID:9242488
- gar-2: (Nematoda Life Stage, in situ reporter) PMID:11032868
- ceh-58: (L4 larva Ce, expression assay) PMID:32814896
- lin-4: (Nematoda Life Stage, in situ reporter) PMID:22692424
- ife-4 (Eukaryotic translation initiation factor 4E-4): (Nematoda Life Stage, in situ reporter) PMID:15601834
- ulp-4: (10-days post-L4 adult hermaphrodite Ce, in situ reporter) PMID:25187565; (adult Ce, in situ reporter) PMID:25187565; 1 more
- unc-62: (L4 larva Ce, in situ reporter) PMID:32814896
- elpc-1: (Nematoda Life Stage, in situ reporter) PMID:19593383
- lin-41: (Nematoda Life Stage, expression assay) PMID:35622497
- lgc-37: (Nematoda Life Stage, in situ reporter) PMID:27740909
- fmi-1: (Nematoda Life Stage, in situ reporter) PMID:20876647
- ten-1: (Nematoda Life Stage, in situ reporter) PMID:15936327
- fntb-1: (Nematoda Life Stage, in situ reporter) PMID:27300162
- mpz-1: (Nematoda Life Stage, in situ reporter) PMID:16890216
- ham-2: (Nematoda Life Stage, immunohistochemistry) PMID:10049362
- zag-1: (L4 larva Ce, in situ reporter) PMID:32814896; (Nematoda Life Stage, in situ reporter) PMID:30291162
- abts-1: (Nematoda Life Stage, in situ reporter) PMID:21427702
- cat-1: (Nematoda Life Stage, immunohistochemistry) PMID:9870940; (Nematoda Life Stage, in situ reporter) PMID:19343207
- tba-6: (Nematoda Life Stage, in situ reporter) PMID:20421600
- cca-1: (Nematoda Life Stage, in situ reporter) PMID:28165324
- unc-77 (Sodium leak channel NALCN): (Nematoda Life Stage, in situ reporter) PMID:18336069
- puf-9: (Nematoda Life Stage, in situ reporter) PMID:17412319
- flp-34: (Nematoda Life Stage, in situ reporter) PMID:32576621
- unc-103: (Nematoda Life Stage, in situ reporter) PMID:12684455
- madd-2: (Nematoda Life Stage, in situ reporter) PMID:20627077; (Nematoda Life Stage, in situ reporter) PMID:20627078
- lin-39: (Nematoda Life Stage, in situ reporter) PMID:18981268
- ceh-100: (L4 larva Ce, expression assay) PMID:32814896
- pezo-1: (Nematoda Life Stage, in situ reporter) PMID:35100363
- ceh-39: (L4 larva Ce, in situ reporter) PMID:32814896
- nlp-15: (Nematoda Life Stage, in situ reporter) PMID:11717458
- syg-1: (Nematoda Life Stage, in situ reporter) PMID:15780142
- unc-86: (Nematoda Life Stage, immunohistochemistry) PMID:2257628; (Nematoda Life Stage, in situ reporter) PMID:33378642; 4 more
- irk-1: (Nematoda Life Stage, in situ reporter) PMID:23152612; (Nematoda Life Stage, in situ reporter) PMID:22281198
- ebax-1: (Nematoda Life Stage, in situ reporter) PMID:24012004
- rsbp-1: (Nematoda Life Stage, in situ reporter) PMID:19923320; (Nematoda Life Stage, in situ reporter) PMID:21611156
- lin-14: (Nematoda Life Stage, in situ reporter) PMID:22692424
- kcc-2 (K+/Cl-Cotransporter): (Nematoda Life Stage, in situ reporter) PMID:19675228
- ari-1.1: (Nematoda Life Stage, in situ reporter) PMID:16457801
- mir-234: (larva Ce, in situ reporter) PMID:31200102; (3-fold embryo Ce, in situ reporter) PMID:31200102; 2 more
- grk-2: (Nematoda Life Stage, in situ reporter) PMID:28213524
- nlp-1: (Nematoda Life Stage, in situ reporter) PMID:19211678
- unc-73: (Nematoda Life Stage, in situ reporter) PMID:16140983; (Nematoda Life Stage, in situ reporter) PMID:9529254
- mig-10: (Nematoda Life Stage, in situ reporter) PMID:18499456
- che-7: (Nematoda Life Stage, in situ reporter) PMID:12064609
- hlh-3: (L4 larva Ce, expression assay) PMID:29553368; (Nematoda Life Stage, in situ reporter) PMID:18586090
- ceh-74: (L4 larva Ce, in situ reporter) PMID:32814896
- clh-3: (Nematoda Life Stage, in situ reporter) PMID:10567397; (Nematoda Life Stage, in situ reporter) PMID:11078724
- egl-3 (Neuroendocrine convertase 2): (Nematoda Life Stage, immunohistochemistry) PMID:11717360
- ida-1: (L4.8 larva Ce, in situ reporter) PMID:29891728; (Nematoda Life Stage, in situ reporter) PMID:15180830; 3 more
- ceh-41: (L4 larva Ce, in situ reporter) PMID:32814896
- ceh-88: (L4 larva Ce, in situ reporter) PMID:32814896
- egl-6: (Nematoda Life Stage, in situ reporter) PMID:18806786
- baz-2: (Nematoda Life Stage, in situ reporter); (Nematoda Life Stage, in situ reporter) PMID:10850666
- ceh-18: (L4 larva Ce, in situ reporter) PMID:32814896
- ceh-21: (L4 larva Ce, in situ reporter) PMID:32814896
- egl-18: (L4 larva Ce, in situ reporter) PMID:29553368; (adult Ce, in situ reporter) PMID:29553368
- unc-53: (Nematoda Life Stage, in situ reporter) PMID:12091307
- lgc-53: (Nematoda Life Stage, in situ reporter) PMID:27984591
- arrd-17: (Nematoda Life Stage, in situ reporter) PMID:22300764
- unc-69: (Nematoda Life Stage, in situ reporter) PMID:16725058
- egl-1: (Nematoda Life Stage, in situ reporter) PMID:10458607
- ZC506.1: (newly molted young adult hermaphrodite Ce, in situ reporter) PMID:35192599
- hbl-1: (Nematoda Life Stage, in situ reporter) PMID:9917360
- aak-2: (Nematoda Life Stage, in situ reporter) PMID:18408008
- vang-1: (Nematoda Life Stage, in situ reporter) PMID:21912529
- egl-46: (embryo Ce, in situ reporter) PMID:30291162; (L4 larva Ce, in situ reporter) PMID:29553368; 3 more
- dhc-3: (Nematoda Life Stage, in situ reporter) PMID:21695221
- mau-2: (Nematoda Life Stage, northern) PMID:15539489
- lgc-58: (Nematoda Life Stage, in situ reporter)
- ham-3: (Nematoda Life Stage, in situ reporter) PMID:23457234
- irk-3: (Nematoda Life Stage, in situ reporter) PMID:22281198
- unc-51: (Nematoda Life Stage, in situ reporter) PMID:9242488
- mom-2: (Nematoda Life Stage, in situ reporter) PMID:15369677
- egl-21: (Nematoda Life Stage, in situ reporter) PMID:12657671
- eat-16 (RGS domain-containing protein;Regulator of G-protein signaling 7): (Nematoda Life Stage, in situ reporter) PMID:10421631
- ret-1: (larva Ce, in situ reporter) PMID:27821431; (adult Ce, in situ reporter) PMID:27821431
- mig-2: (Nematoda Life Stage, in situ reporter) PMID:9298900
- aho-3: (Nematoda Life Stage, in situ reporter) PMID:22512337
- top-1: (Nematoda Life Stage, in situ reporter) PMID:22452997
- ceh-20: (Nematoda Life Stage, in situ reporter) PMID:15750187; (L4 larva Ce, expression assay) PMID:32814896
- pxf-1: (Nematoda Life Stage, in situ reporter) PMID:15525675
- goa-1: (Nematoda Life Stage, in situ reporter) PMID:7886454
- set-2: (adult Ce, in situ reporter) PMID:32675280
- hlh-14: (Nematoda Life Stage, in situ reporter) PMID:21698137; (Nematoda Life Stage, in situ reporter) PMID:14627726
- ags-3 (Activator of G protein signaling;TPR_REGION domain-containing protein;Tetratricopeptide repeat protein 28): (Nematoda Life Stage, in situ reporter) PMID:21832186
- kal-1: (Nematoda Life Stage, in situ reporter) PMID:11493519; (Nematoda Life Stage, in situ reporter) PMID:11983919; 1 more
- prkl-1: (Nematoda Life Stage, in situ reporter) PMID:21912529
- srj-13: (Nematoda Life Stage, in situ reporter) PMID:29293491
- plr-1 (putative E3 ubiquitin-protein ligase plr-1): (Nematoda Life Stage, in situ reporter) PMID:24401370
- cam-1: (Nematoda Life Stage, in situ reporter) PMID:10476968
- egl-43: (Nematoda Life Stage, immunohistochemistry) PMID:10049362
- flp-19: (Nematoda Life Stage, in situ reporter) PMID:15236235
- acr-14: (Nematoda Life Stage, in situ reporter) PMID:15780142; (Nematoda Life Stage, in situ reporter) PMID:17612406
- catp-8: (Nematoda Life Stage, expression assay) PMID:34197450
- nlp-3 (Neuropeptide-Like Protein): (L4.7 larva Ce, in situ reporter) PMID:29891728; (Nematoda Life Stage, in situ reporter) PMID:11717458; 2 more
- inx-3: (Nematoda Life Stage, in situ reporter) PMID:19621339
- srab-8 (Serpentine Receptor, class AB (Class A-like)): (Nematoda Life Stage, in situ reporter) PMID:29293491
- dsh-1: (Nematoda Life Stage, in situ reporter) PMID:21912529
- cdh-3: (Nematoda Life Stage, in situ reporter) PMID:9012534
- exc-7: (newly molted young adult hermaphrodite Ce, expression assay) PMID:32550450
- tbb-4: (Nematoda Life Stage, in situ reporter) PMID:20421600
- ceh-13 (Homeobox protein ceh-13): (Nematoda Life Stage, in situ reporter) PMID:18981268
- egl-47: (Nematoda Life Stage, in situ reporter) PMID:15456826
- rep-1: (Nematoda Life Stage, in situ reporter) PMID:19090809
- arr-1: (Nematoda Life Stage, in situ reporter) PMID:15878875
- sem-4: (adult Ce, in situ reporter) PMID:29553368; (Nematoda Life Stage, in situ reporter) PMID:10926783; 1 more
- lgc-55 (Ligand-Gated ion Channel): (Nematoda Life Stage, in situ reporter) PMID:19477154; (Nematoda Life Stage, in situ reporter) PMID:27849154
- lin-2: (Nematoda Life Stage, in situ reporter) PMID:27172328
- elpc-3: (Nematoda Life Stage, in situ reporter) PMID:19593383
- swsn-2.2: (L1 larva Ce, in situ reporter) PMID:23457234
- nra-4: (Nematoda Life Stage, in situ reporter) PMID:19609303
- amx-2: (Nematoda Life Stage, in situ reporter) PMID:28213524
- ins-18: (Nematoda Life Stage, in situ reporter) PMID:22683638
- sra-35 (Serpentine Receptor, class T): (Nematoda Life Stage, in situ reporter) PMID:29293491
- gbas-1: (Nematoda Life Stage, in situ reporter) PMID:26659249
- eel-1: (Nematoda Life Stage, in situ reporter) PMID:28445732

Identifier: WBbt:0004757
Parent terms: is a HSN
